regulation of RNA biosynthetic process
Macaca mulatta, Gene Ontology annotations

Any process that modulates the frequency, rate or extent of RNA biosynthetic process.

Identifier: GO:2001141
Synonyms: regulation of RNA anabolism; regulation of RNA biosynthesis; regulation of RNA formation; regulation of RNA synthesis
Parent terms: is a regulation of macromolecule biosynthetic process; is a regulation of RNA metabolic process
Regulates: regulates RNA biosynthetic process
Child terms with annotated genes: regulation of DNA-templated transcription (2727); regulation of termination of DNA-templated transcription (7); regulation of single stranded viral RNA replication via double stranded DNA intermediate (10); negative regulation of RNA biosynthetic process (1008); positive regulation of RNA biosynthetic process (1232)
Aspect: biological process
Further genes annotated only to more specific terms: 2735
Evidence codes: IEA electronic annotation; ISS sequence or structural similarity

Genes annotated directly (2):
- MED1 (mediator complex subunit 1): involved in, IEA; ISS
- MITF (melanocyte inducing transcription factor): involved in, IEA
